Relations of Homo sapiens ABCC3 in MSigDB transcription factor motif sets, through Pathway Commons

ABCC3 has its expression controlled by SP1.